# FOXJ2 (forkhead box J2)

Organism: Homo sapiens
Source: ChEA3 tissue library, other lower GI
Content: genes co-expressed with the factor in samples of this tissue

Co-expressed genes (300):
UBQLN2 DDR2 NIPAL2 SPIRE1 SLC2A10 MORF4L2 ZKSCAN8 TEAD1 RECK XPOT TPM4 RANBP9 SPART SNAI2 MMGT1 MTMR2 RAB23 C21orf140 DIPK1A SERINC3 WASF3 TRERF1 PHTF2 MARF1 POGLUT2
ATP2B4 PTPN21 PHF21A BACE1 ADAM9 TSLIG3A ACVR1 VAMP3 TAB2 RHOQ KCTD7 SOCS5 KLF7 ARCN1 CLMP FRMD6 MBNL2 LAPTM4A TMEM39A AIDA PRRX1 EFCAB14 SETD7 CSRNP2 PCYOX1
ELOVL5 SLC71A1 MINAR1 KLF11 SH3PXD2A RNF38 YWHAG CLIC4 NR2F2 ANTXR1 C5orf22 GSK3B FAM168B LATS2 VEGFC CUL4B NSF GPR137B SLC7A6 EDA2R HOXD10 YWHAQ UBP1 WDR47 CDK2AP1
LRCH2 BPNT2 TMEM47 C5orf15 STRAP FAM171B NSMAF ZFP36L1 CTD-2010I16.1 RP11-111F5.2 PTGR3 RBMS1 ATMIN PPP3R1 WNK1 POLR2M GPR107 TWSG1 DCTN4 SPATA31H1 WWTR1 MBTPS2 LRP11 MAP1LC3B ADARB1
PARVA ZSWIM6 ITGAV MARCHF5 JAZF1 GLI3 PATL1 SGCB DIP2C VAMP7 RPRD1B PRRG1 CALU FUBP3 PLSCR4 NID1 PWWP3B COG6 STS TBX3 DESI2 SEPTIN2 ZBTB21 PKD2 MPZL1
BAG2 SEC24D PRRC1 OCRL WASF1 CLDND1 HOXD4 MEX3B SLC41A1 ZNF449 WDFY1 WAC SHANK1 KCTD10 RP11-598P20.3 MOSPD1 MEF2A GTF3C4 GATAD2B ERMP1 APBB2 CTD-2224J9.8 ASAP2 FAM120A UBQLN1
TAF9B ANTXR2 FAP UBE2G1 ITGB1 ZHX1 SAMD4A SLC36A4 SLC9D1 FGF2 RP11-114F3.5 PPP3CB LOX STON1 EOGT KLHL20 KLF10 PRNP FBXL7 FYCO1 ZFP91 UST GOLGA7 HTR2B KIFBP
WDR26 FNDC3A IRS1 PTPN11 PLPPR4 ZMYND11 TMEM185B PITPNB BICRAL PIGK PAK2 NEMP1 CD109 ARMCX2 SH3BGRL RHBDD1 TNKS2 SRP68P3 PCDHGA2 DSTNP1 OPN1SW PEAR1 TMED2 TSPYL4 SEL1L
GBE1 CDK19 CH17-164J11.1 XPO7 SCRN1 CASC3 SLC71A2 SAP30L WNT5A ZXDB FKTN SEPTIN10 TRPC1 UBR7 CSGALNACT2 MOSPD2 RYK C6orf120 ASB1 SLC16A2 SNX19 ASXL2 RIMOC1 PABIR1 TSHZ3
GSPT1 ADAM17 CTA-253N17.1 ATP6AP2 ZMIZ1 PEX12 S1PR3 AC012065.5 SEC24B WASHC5 BICC1 KIRREL1 PXK PRKAR1A LPAR1 ZCCHC14 C1QTNF7 RP11-339B21.8 ARNT RALGAPB PTGFRN ZBTB2 PSMD5 RFX7 RNF11
PRDM8 RAB12 MEX3C SS18 RNF150 ZC3H7A PATE2 RTL6 ZEB1 TMEM43 RBFOX2 ARMCX3 TRAM2 LHFPL6 UBTD2 AZI2 PCDHGA9 PDGFC MDFIC RP13-685P2.7 RAB6A QKI SPMIP4 DUSP7 BTBD1
ZMAT3 UBLCP1 DZIP1 ANKRD28 THBS2 TFG ZSCAN26 NR1D2 ADAMTS12 SLAIN2 POGLUT3 LYARP1 JADE3 MIA3 TMEM263 TIMP2 CDC23 AP3M1 RB1 ZNF516 MAP3K7 PDZRN3 SEMA5A TMEM87B TMEM248
